Organism: Mus musculus
Source: Gene Ontology annotations
Aspect: biological process
Evidence codes: IEA electronic annotation; ISO sequence orthology; ISS sequence or structural similarity

Genes annotated directly (1):
- Dars2 (aspartyl-tRNA synthetase 2 (mitochondrial)): involved in, ISS; IEA; ISO

GO term: mitochondrial asparaginyl-tRNA aminoacylation
The process of coupling asparagine to asparaginyl-tRNA in a mitochondrion, catalyzed by asparaginyl-tRNA synthetase. In tRNA aminoacylation, the amino acid is first activated by linkage to AMP and then transferred to either the 2'- or the 3'-hydroxyl group of the 3'-adenosine residue of the tRNA.
Identifier: GO:0070145
Parent terms: is a asparaginyl-tRNA aminoacylation; is a tRNA aminoacylation for mitochondrial protein translation
